# cerebral cavernous malformation 4

Organism: Homo sapiens
Source: Rat Genome Database disease ontology annotations
Evidence codes: IAGP association of genotype and phenotype

A cerebral cavernous malformation that has material basis in somatic mutation in the PIK3CA gene on chromosome 3q26.32.

Genes annotated directly (1):
- PIK3CA (phosphatidylinositol-4,5-bisphosphate 3-kinase catalytic subunit alpha): IAGP from OMIM; IAGP from ClinVar PMID:25741868

Identifier: DOID:0061395
Synonyms: CCM4; cerebral cavernous malformations 4
Parent terms: is a Familial Cerebral Cavernous Malformation
